positive regulation of interleukin-1 production (GO:0032732)
Rattus norvegicus, miEAA, GO Annotations indirect mature

microRNAs (4):
rno-miR-141-3p rno-miR-181c-5p rno-miR-199a-5p rno-miR-27a-3p
